Organism: Rattus norvegicus
Source: miEAA, GO Annotations indirect mature

microRNAs (2):
rno-let-7a-5p, rno-miR-18a-5p

microRNA set: inner mitochondrial membrane organization (GO:0007007)
